Organism: Homo sapiens
Source: Harmonizome dataset DISEASES Text-mining Gene-Disease Association Evidence Scores
Set type: disease
Association: gene-disease associations from automated text-mining of biomedical literature
Measurement: association by text-mining

Genes (23):
MUC6, SPEN, RBM15, MIRLET7D, ENO2, ANKK1, CHGA, SYP, CRK, CALB2, NOD1, MUC1, CALD1, KRT8, MIR21, MUC2, MKI67, MLANA, PPY, MUC5B, VIP, KRT20, PTPN11

Gene list: microcystic adenoma
